# CEFOTETAN

Organism: Homo sapiens
Source: Probes & Drugs

Targets (14):
- ABCC3 (ATP binding cassette subfamily C member 3): cellular pActivity 4.1
- AMPC: biochemical pActivity 4.75
- APOBEC3A (apolipoprotein B mRNA editing enzyme catalytic subunit 3A): biochemical pActivity 4.53
- APOBEC3G (apolipoprotein B mRNA editing enzyme catalytic subunit 3G): biochemical pActivity 4.16
- DACA: inhibitor; drug target
- DACB: inhibitor; drug target
- DACC: inhibitor; drug target
- FTSI: inhibitor; drug target
- L3MBTL1 (L3MBTL histone methyl-lysine binding protein 1): biochemical pActivity 5.1
- MRCA: inhibitor; drug target
- MRCB: inhibitor; drug target
- MRDA: inhibitor; drug target
- PBP3: inhibitor
- TGR: biochemical pActivity 4.4
